Organism: Gallus gallus
Source: Gene Ontology annotations
Aspect: cellular component
Evidence codes: IBA biological aspect of ancestor; IEA electronic annotation

Genes annotated directly (4):
- POLE: part of, IEA; IBA
- POLE2: part of, IEA; IBA
- POLE3: part of, IBA
- POLE4: part of, IBA; IEA

GO term: epsilon DNA polymerase complex
A heterotetrameric DNA polymerase complex that catalyzes processive DNA synthesis in the absence of PCNA, but is further stimulated in the presence of PCNA. The complex contains a large catalytic subunit and three small subunits, and is best characterized in Saccharomyces, in which the subunits are named Pol2p, Dpb2p, Dpb3p, and Dpb4p. Some evidence suggests that DNA polymerase epsilon is the leading strand polymerase; it is also involved in nucleotide-excision repair and mismatch repair.
Identifier: GO:0008622
Synonyms: DNA polymerase epsilon complex
Parent terms: is a DNA polymerase complex; is a nuclear protein-containing complex; part of nuclear chromosome
